Organism: Mus musculus
Source: miEAA, GO Annotations indirect mature

microRNAs (18):
- mmu-miR-149-5p
- mmu-miR-17-5p
- mmu-miR-19a-3p
- mmu-miR-19b-3p
- mmu-miR-223-3p
- mmu-miR-297a-5p
- mmu-miR-297b-5p
- mmu-miR-297c-5p
- mmu-miR-340-5p
- mmu-miR-34b-5p
- mmu-miR-34c-5p
- mmu-miR-425-5p
- mmu-miR-466d-5p
- mmu-miR-466i-5p
- mmu-miR-466k
- mmu-miR-466l-5p
- mmu-miR-541-5p
- mmu-miR-9-5p

microRNA set: synaptobrevin 2-SNAP-25-syntaxin-1a complex (GO:0070044)
